Set: dorsal hypothalamic nucleus
Species: Homo sapiens
Database: Harmonizome dataset TISSUES Text-mining Tissue Protein Expression Evidence Scores
Description: A nerve cell nucleus situated in the dorsal portion of the intermediate hypothalamic region. (BRENDA Tissue and Enzyme Source Ontology, BTO_0002451)
Set type: tissue
Association: protein-tissue associations from automated text-mining of biomedical literature
Measurement: association by text-mining

Genes (8):
- NAA10 (N-alpha-acetyltransferase 10, NatA catalytic subunit)
- GAL (galanin and GMAP prepropeptide)
- HSD17B1P1 (hydroxysteroid 17-beta dehydrogenase 1 pseudogene 1)
- SULT2A1 (sulfotransferase family 2A member 1)
- ADCYAP1 (adenylate cyclase activating polypeptide 1)
- NPS (neuropeptide S)
- HSD3B1 (hydroxy-delta-5-steroid dehydrogenase, 3 beta- and steroid delta-isomerase 1)
- TH (tyrosine hydroxylase)
